Organism: Dictyostelium discoideum
Source: Gene Ontology annotations
Aspect: molecular function
Evidence codes: IBA biological aspect of ancestor; IEA electronic annotation

Genes annotated directly: enables, IEA; IBA (4):
DDB_G0276633, DDB_G0276531, DDB_G0290623, DDB_G0277337

GO term: 3'-tRNA processing endoribonuclease activity
Catalysis of the endonucleolytic cleavage of RNA, removing extra 3' nucleotides from tRNA precursor, generating 3' termini of tRNAs. A 3'-hydroxy group is left at the tRNA terminus and a 5'-phosphoryl group is left at the trailer molecule.
Identifier: GO:0042781
Synonyms: 3' tRNA processing endoribonuclease activity; 3' tRNase activity; tRNA 3' endonuclease activity
Parent terms: is a tRNA-specific ribonuclease activity; is a RNA endonuclease activity producing 5'-phosphomonoesters, hydrolytic mechanism
